TG(14:0/20:5(5Z,8Z,11Z,14Z,17Z)/22:6(4Z,7Z,10Z,13Z,16Z,19Z))
Homo sapiens, Harmonizome dataset HMDB Metabolites of Enzymes

Link: http://www.hmdb.ca/metabolites/HMDB42869
Set type: metabolite
Association: protein-metabolite associations by manual literature curation
Measurement: association by literature curation

Genes (34):
APOA1, APOA4, APOA5, APOB, APOC3, APOE, CD36, CEL, CES1, CETP, CPT1A, CPT1B, CPT2, DGAT1, DGAT2, LIPA, LIPC, LIPE, LIPF, LIPG, LPL, MGLL, MOGAT1, MOGAT2, MOGAT3,
MTTP, P4HB, PLB1, PNLIP, PNLIPRP1, PNLIPRP2, PNPLA3, PNPLA4, SLC27A1
